Organism: Homo sapiens
Source: Harmonizome dataset DISEASES Text-mining Gene-Disease Association Evidence Scores
Set type: disease
Association: gene-disease associations from automated text-mining of biomedical literature
Measurement: association by text-mining

Genes (26):
IGHV1-2, ADAP2, DPP6, SCRT1, BCKDHB, BIRC3, BCL6, IL2RG, PHYH, BCL10, CD5, CD74, PNLIP, FUT4, CCND1, PPT1, CD4, MIB1, F12, S100A9, CD79A, PKM, F9, CD7, F7,
PGLS

Gene list: gastrointestinal lymphoma
